# nptxra

Organism: Danio rerio
Source: FishEnrichr library GO Biological Process 2018
Set type: genes annotated to a Gene Ontology biological process

Genes (53):
- apoa1a (apolipoprotein A1a)
- apoa1b (apolipoprotein A1b)
- appb (amyloid beta precursor protein b)
- bdnf (brain derived neurotrophic factor)
- cad (carbamoyl-phosphate synthetase 2, aspartate transcarbamylase, and dihydroorotase)
- camsap1b (calmodulin regulated spectrin associated protein 1b)
- cdnf (cerebral dopamine neurotrophic factor)
- csrp1a (cysteine and glycine rich protein 1a)
- ephb3a (eph receptor B3a)
- frya (FRY microtubule binding protein a)
- fryb (FRY microtubule binding protein b)
- fryl (FRY like transcription coactivator)
- gpm6aa (glycoprotein M6Aa)
- gpm6ab (glycoprotein M6Ab)
- gpm6bb (glycoprotein M6Bb)
- ift88 (intraflagellar transport 88 homolog)
- LOC100001114 (LOC100001114)
- maptb (microtubule-associated protein tau b)
- mecp2 (methyl CpG binding protein 2)
- myo9aa (myosin IXAa)
- myo9ab (myosin IXAb)
- nckap1 (NCK-associated protein 1)
- nckap1l (NCK associated protein 1 like)
- nptx2a (neuronal pentraxin 2a)
- nptx2b (neuronal pentraxin IIb)
- ntf3 (neurotrophin 3)
- pacsin1a (protein kinase C and casein kinase substrate in neurons 1a)
- pacsin1b (protein kinase C and casein kinase substrate in neurons 1b)
- ppp1r9a (protein phosphatase 1, regulatory subunit 9A)
- ppp1r9ba (protein phosphatase 1, regulatory subunit 9Ba)
- ppp1r9bb (protein phosphatase 1, regulatory subunit 9Bb)
- prickle1a (prickle homolog 1a)
- rab10 (RAB10, member RAS oncogene family)
- rab13 (RAB13, member RAS oncogene family)
- rac2 (Rac family small GTPase 2)
- samd14 (sterile alpha motif domain containing 14)
- sgk1 (serum/glucocorticoid regulated kinase 1)
- sgk2b (serum/glucocorticoid regulated kinase 2b)
- shank3a (SH3 and multiple ankyrin repeat domains 3a)
- shank3b (SH3 and multiple ankyrin repeat domains 3b)
- si:ch1073-450f2
- si:ch211-195b13
- si:dkey-7f3
- slc25a46 (solute carrier family 25 member 46)
- srgap2 (SLIT-ROBO Rho GTPase activating protein 2)
- stk24a (serine/threonine kinase 24a (STE20 homolog, yeast))
- stk24b (serine/threonine kinase 24b (STE20 homolog, yeast))
- stk26 (serine/threonine protein kinase 26)
- stmn4l (stathmin-like 4, like)
- stradb (STE20 related adaptor beta)
- tomt (transmembrane O-methyltransferase)
- ush1c (Usher syndrome 1C)
- ved (ventrally expressed dharma/bozozok antagonist)
